Set: retrograde transport, endosome to Golgi (GO:0042147)
Species: Caenorhabditis elegans
Database: WormEnrichr library Coexpression Predicted GO Biological Process 2018
Set type: genes predicted for the term from their co-expression with genes already linked to it

Genes (200):
aap-1, abi-1, acly-2, aka-1, algn-8, ani-2, apc-17, app-1, atl-1, atx-3, C17G10.1, catp-6, cdc-25.1, cdc-48.1, cdc-48.2, cec-10, ced-3, cept-2, cgh-1, chc-1, chin-1, clh-5, clk-2, cogc-1, cogc-3,
cogc-5, cpb-3, cpg-1, crml-1, cye-1, cyp-31A2, cyp-31A3, czw-1, daf-18, dagl-2, depd-5, dhc-1, dna-2, dog-1, drp-1, eel-1, efa-6, ego-1, ehbp-1, eif-2A, elli-1, erfa-3, exos-4.2, F25G6.9, F26F2.7,
F44E7.4, F52C6.3, farl-11, gex-3, gfat-2, gla-3, gld-1, gld-3, gld-4, glh-2, glp-1, gpa-16, hcp-1, him-1, him-6, hira-1, hop-1, hpo-9, hrde-1, hxk-1, ikke-1, ima-1, ima-2, imb-3, ints-1,
ints-2, K12D12.5, kca-1, klp-19, let-711, letm-1, lex-1, lin-41, marc-3, mars-1, meg-1, meg-4, mel-28, met-2, mex-5, mlst-8, mogs-1, mre-11, mrp-4, mrp-7, msh-6, mut-14, mut-7, natc-1, nfx-1,
nish-1, nmy-2, nos-1, npp-10, npp-14, npp-15, npp-21, npp-3, npp-6, npp-7, npp-9, ntl-2.2, ocrl-1, oma-2, orc-1, par-3, par-4, pgap-1, phka-1, pms-2, pold-1, pole-1, polq-1, prg-1, psme-4,
ptr-2, puf-3, puf-5, puf-8, R05D3.12, ran-3, rcor-1, rde-1, rga-3, rict-1, rme-2, rnp-8, rod-1, rpn-1, rpn-2, rpn-5, rpt-1, rrf-3, rtel-1, sart-3, sdha-2, sec-31, sel-5, sep-1, sin-3,
sinh-1, skih-2, smc-4, smgl-1, snpc-1.2, spn-4, sqv-1, sqv-5, sqv-6, srgp-1, such-1, sun-1, T05H10.1, T16G12.6, tat-3, tbc-2, tbc-9, tbcd-1, tbck-1, tdc-1, tim-1, tpp-2, tra-2, trr-1, uba-1,
uba-2, ufd-3, usip-1, usp28, vacl-14, vha-7, vps-11, vps-16, vps-18, vps-35, wago-4, wee-1.3, wrn-1, xpa-1, xpd-1, xpf-1, xpo-3, Y57A10A.31, zif-1, zipt-7.1, ZK524.4, ZK973.1, zwl-1, zyg-11, zyg-9
